GO term: ATP-dependent chromatin remodeler activity
Species: Rattus norvegicus
Database: Gene Ontology annotations
Description: An activity, driven by ATP hydrolysis, that modulates the contacts between histones and DNA, resulting in a change in chromosome architecture within the nucleosomal array, leading to chromatin remodeling.
Identifier: GO:0140658
Synonyms: ATP hydrolysis-dependent chromatin remodeler activity; ATP-dependent chromatin remodeller activity; ATPase-dependent chromatin remodeler activity
Parent terms: is a ATP-dependent activity, acting on DNA
Child terms with annotated genes: ATP-dependent histone chaperone activity (3); histone octamer slider activity (4)
Aspect: molecular function
Evidence codes: IBA biological aspect of ancestor; IEA electronic annotation; ISO sequence orthology; ISS sequence or structural similarity

Genes annotated directly (11):
- Chd5 (chromodomain helicase DNA binding protein 5): enables, IBA
- Ino80 (INO80 complex ATPase subunit): enables, IEA
- Smarcad1 (SNF2 related chromatin remodeling ATPase with DExD box 1): enables, ISS; IEA; ISO
- Chd8 (chromodomain helicase DNA binding protein 8): enables, ISS; IBA; ISO
- Chd4 (chromodomain helicase DNA binding protein 4): enables, IBA; IEA; ISO
- Ercc6 (ERCC excision repair 6, chromatin remodeling factor): enables, IBA; IEA; ISO
- Srcap (Snf2-related CREBBP activator protein): contributes to, IEA; ISO | enables, IEA; ISO
- Chd6 (chromodomain helicase DNA binding protein 6): enables, IBA
- Smarca1 (SNF2 related chromatin remodeling ATPase 1): contributes to, ISO | enables, ISO
- Chd3 (chromodomain helicase DNA binding protein 3): enables, IBA; IEA; ISO
- Chd7 (chromodomain helicase DNA binding protein 7): enables, IBA

Genes annotated directly: enables, ISO (9):
Atrx, Hells, Hltf, Morc2, Smarca4, Smarcb1, Smarcc2, Smarcd2, Smarce1

Genes annotated directly: enables, IEA; ISO (8):
Arid1a, Arid2, Cecr2, Chd1l, Smarca5, Smarcc1, Smarcd1, Smarcd3

Further genes annotated to more specific terms (3):
- Daxx (death-domain associated protein)
- Myd88 (MYD88, innate immune signal transduction adaptor)
- Rsf1 (remodeling and spacing factor 1)
